Set: kinetochore organization variant WBPhenotype:0001910
Species: Caenorhabditis elegans
Database: WormEnrichr library Phenotypes WormBase 2018
Set type: genes associated with a phenotype

Genes (14):
- csr-1 (Piwi domain-containing protein)
- drh-3 (Helicase ATP-binding domain-containing protein)
- ego-1 (RNA-directed RNA polymerase)
- ekl-1 (Tudor domain-containing protein)
- hcp-1 (HoloCentric chromosome binding Protein)
- hcp-2 (HoloCentric chromosome binding Protein)
- hcp-3 (Histone H3-like centromeric protein hcp-3)
- hcp-4 (HoloCentric chromosome binding Protein)
- him-10 (Kinetochore protein Nuf2 homolog)
- klp-19 (Kinesin-like protein klp-19)
- knl-1 (Outer kinetochore KNL1 complex subunit knl-1)
- knl-3 (Kinetochore NuLl)
- npp-5 (Nuclear pore complex protein 5)
- tbg-1 (Tubulin gamma chain)
